Organism: Homo sapiens
Source: Harmonizome dataset Reactome Pathways 2014
Set type: pathway

Genes (17):
FGF1, FGF10, FGF16, FGF17, FGF18, FGF2, FGF20, FGF22, FGF23, FGF3, FGF4, FGF5, FGF6, FGF7, FGF8, FGF9, FGFR2

Gene set: Signaling by FGFR2 mutants
